Curated Gene Ontology annotations of one organism
Evidence codes: IPI physical interaction

identical protein binding (molecular function, GO:0042802)
- aspT (Aspartate/alanine antiporter): enables, IPI with UniProtKB:Q8L3K8 PMID:19181816

Organism: Tetragenococcus halophilus
